Organism: Homo sapiens
Source: DisGeNET, all sources
Class: Disease or Syndrome

Score 0.3 or more (102):
- SLC2A1 (solute carrier family 2 member 1)
- MECP2 (methyl-CpG binding protein 2)
- SLC6A1 (solute carrier family 6 member 1)
- CDKL5 (cyclin dependent kinase like 5)
- PNKP (polynucleotide kinase 3'-phosphatase)
- SLC12A5 (solute carrier family 12 member 5)
- PIGM (phosphatidylinositol glycan anchor biosynthesis class M)
- HCN1 (hyperpolarization activated cyclic nucleotide gated potassium channel 1)
- PVALB (parvalbumin)
- HTR1A (5-hydroxytryptamine receptor 1A)
- NPY (neuropeptide Y)
- OPRM1 (opioid receptor mu 1)
- ABAT (4-aminobutyrate aminotransferase)
- ACAT1 (acetyl-CoA acetyltransferase 1)
- ACHE (acetylcholinesterase (Yt blood group))
- ADCYAP1 (adenylate cyclase activating polypeptide 1)
- ADORA2A (adenosine A2a receptor)
- ADRA1B (adrenoceptor alpha 1B)
- AGT (angiotensinogen)
- ALAD (aminolevulinate dehydratase)
- ALPL (alkaline phosphatase, biomineralization associated)
- APEX1 (apurinic/apyrimidinic endodeoxyribonuclease 1)
- APOE (apolipoprotein E)
- ATP7A (ATPase copper transporting alpha)
- BCHE (butyrylcholinesterase)
- BDNF (brain derived neurotrophic factor)
- CAT (catalase)
- CCK (cholecystokinin)
- CHAT (choline O-acetyltransferase)
- CHRM1 (cholinergic receptor muscarinic 1)
- CHRNA3 (cholinergic receptor nicotinic alpha 3 subunit)
- CHRNA4 (cholinergic receptor nicotinic alpha 4 subunit)
- CHRNA5 (cholinergic receptor nicotinic alpha 5 subunit)
- CHRNA7 (cholinergic receptor nicotinic alpha 7 subunit)
- CHRNB4 (cholinergic receptor nicotinic beta 4 subunit)
- CLU (clusterin)
- ABCC2 (ATP binding cassette subfamily C member 2)
- CNR1 (cannabinoid receptor 1)
- CRH (corticotropin releasing hormone)
- CYP11A1 (cytochrome P450 family 11 subfamily A member 1)
- DRD1 (dopamine receptor D1)
- DRD2 (dopamine receptor D2)
- DRD3 (dopamine receptor D3)
- FAAH (fatty acid amide hydrolase)
- FGF2 (fibroblast growth factor 2)
- FOXG1 (forkhead box G1)
- FOS (Fos proto-oncogene, AP-1 transcription factor subunit)
- GABRA5 (gamma-aminobutyric acid type A receptor subunit alpha5)
- GAD2 (glutamate decarboxylase 2)
- GAMT (guanidinoacetate N-methyltransferase)
- GNB3 (G protein subunit beta 3)
- GRIK1 (glutamate ionotropic receptor kainate type subunit 1)
- HTR1B (5-hydroxytryptamine receptor 1B)
- IDH2 (isocitrate dehydrogenase (NADP(+)) 2)
- IFNB1 (interferon beta 1)
- IL1B (interleukin 1 beta)
- IL6 (interleukin 6)
- IMPA1 (inositol monophosphatase 1)
- INS (insulin)
- KCNA2 (potassium voltage-gated channel subfamily A member 2)
- KCNJ11 (potassium inwardly rectifying channel subfamily J member 11)
- KCNQ2 (potassium voltage-gated channel subfamily Q member 2)
- LEP (leptin)
- LETM1 (leucine zipper and EF-hand containing transmembrane protein 1)
- MT3 (metallothionein 3)
- NGF (nerve growth factor)
- NGFR (nerve growth factor receptor)
- NOS1 (nitric oxide synthase 1)
- NOS2 (nitric oxide synthase 2)
- OPRK1 (opioid receptor kappa 1)
- OXT (oxytocin/neurophysin I prepropeptide)
- PAM (peptidylglycine alpha-amidating monooxygenase)
- PDYN (prodynorphin)
- POLG (DNA polymerase gamma, catalytic subunit)
- POMC (proopiomelanocortin)
- PRKCD (protein kinase C delta)
- PTGS2 (prostaglandin-endoperoxide synthase 2)
- REST (RE1 silencing transcription factor)
- SLC1A1 (solute carrier family 1 member 1)
- SLC6A2 (solute carrier family 6 member 2)
- SLC8A1 (solute carrier family 8 member A1)
- SLC8A3 (solute carrier family 8 member A3)
- SOD2 (superoxide dismutase 2)
- SST (somatostatin)
- SSTR2 (somatostatin receptor 2)
- SYN2 (synapsin II)
- TBCD (tubulin folding cofactor D)
- TCF4 (transcription factor 4)
- TRH (thyrotropin releasing hormone)
- TSC1 (TSC complex subunit 1)
- TSC2 (TSC complex subunit 2)
- SLC30A1 (solute carrier family 30 member 1)
- MPDZ (multiple PDZ domain crumbs cell polarity complex component)
- NRP2 (neuropilin 2)
- SIGMAR1 (sigma receptor chaperone 1)
- GHRL (ghrelin and obestatin prepropeptide)
- RBFOX1 (RNA binding fox-1 homolog 1)
- CNNM2 (cyclin and CBS domain divalent metal cation transport mediator 2)
- PLPPR1 (phospholipid phosphatase related 1)
- SLC17A7 (solute carrier family 17 member 7)
- MIB1 (MIB E3 ubiquitin protein ligase 1)
- D2HGDH (D-2-hydroxyglutarate dehydrogenase)

Score 0.1 to 0.3 (89):
ABCB1, CACNA1A, GABRG2, GABRB3, RORB, SCN1A, SCN1B, AGTR2, CACNB4, CHD2, CLCN2, CLCN4, CSTB, DHFR, DLG3, DMD, ACSL4, FGFR3, GABRA1, GABRD, GDI1, GLUD1, GNAO1, HCFC1, KCNA1,
KCNMA1, KCNQ3, LAMA2, NEUROD2, NFKB2, PAK3, RPS6KA3, SCN2A, SCN9A, SMARCA2, SMPD1, SON, STXBP1, SYP, TSPAN7, ZNF711, ZNF41, ALDH5A1, EPM2A, USP9X, CASK, JRK, PIGQ, ARHGEF6, GOSR2,
FRMPD4, MED12, CPLX1, MID2, IL1RAPL1, CILK1, CNKSR2, IQSEC2, CUX2, SZT2, SLC35A3, FTSJ1, PHGDH, PGAP2, PIGP, ATAD3A, NGLY1, GATAD2B, TBC1D24, PCDH19, STEEP1, UPF3B, SLC25A22, EHMT1, ALG13,
TRIM8, SLC9A7, PRRT2, STX1B, EFHC1, RAB39B, PTCHD1, SIK1, ARX, NEXMIF, ZNF81, NHLRC1, USP27X, RNU4ATAC

Score below 0.1, mostly text-mined (13):
- DYRK1A (dual specificity tyrosine phosphorylation regulated kinase 1A)
- GABBR1 (gamma-aminobutyric acid type B receptor subunit 1)
- HTR2A (5-hydroxytryptamine receptor 2A)
- PLCB4 (phospholipase C beta 4)
- RPS19 (ribosomal protein S19)
- SCN8A (sodium voltage-gated channel alpha subunit 8)
- UBE3A (ubiquitin protein ligase E3A)
- CACNA1H (calcium voltage-gated channel subunit alpha1 H)
- CACNA2D2 (calcium voltage-gated channel auxiliary subunit alpha2delta 2)
- CNTNAP2 (contactin associated protein 2)
- PCNX2 (pecanex 2)
- BRAT1 (BRCA1 associated ATM activator 1)
- MIR597 (microRNA 597)

Disease: Absence Seizures
UMLS: C4316903
